Organism: Mus musculus (genes given as human orthologs)
Source: Harmonizome dataset MPO Gene-Phenotype Associations
Set type: phenotype
Association: gene-phenotype associations from phenotyping studies of knockout mice
Measurement: association by various assays depending on phenotype

Genes (25):
- FGFRL1 (fibroblast growth factor receptor like 1)
- LMNB1 (lamin B1)
- CHRNG (cholinergic receptor nicotinic gamma subunit)
- STAC3 (SH3 and cysteine rich domain 3)
- MNX1 (motor neuron and pancreas homeobox 1)
- ILF3 (interleukin enhancer binding factor 3)
- ADAM19 (ADAM metallopeptidase domain 19)
- CACNA1S (calcium voltage-gated channel subunit alpha1 S)
- MET (MET proto-oncogene, receptor tyrosine kinase)
- MYOG (myogenin)
- SNAP25 (synaptosome associated protein 25)
- MUSK (muscle associated receptor tyrosine kinase)
- TNNT3 (troponin T3, fast skeletal type)
- SLIT3 (slit guidance ligand 3)
- BARX2 (BARX homeobox 2)
- CHAT (choline O-acetyltransferase)
- ECEL1 (endothelin converting enzyme like 1)
- SIX1 (SIX homeobox 1)
- DES (desmin)
- DOCK1 (dedicator of cytokinesis 1)
- PAX3 (paired box 3)
- PAX7 (paired box 7)
- LOX (lysyl oxidase)
- DNASE2 (deoxyribonuclease 2, lysosomal)
- NRG1 (neuregulin 1)

Gene list: thin diaphragm muscle
reduced thickness of the diaphragm muscle (Mammalian Phenotype Ontology, MP_0000761)
Link: http://www.informatics.jax.org/searches/Phat.cgi?id=MP:0000761
